Transcription factor: RARA (retinoic acid receptor alpha)
Species: Homo sapiens
Database: ChEA3 tissue library, urinary
Content: genes co-expressed with the factor in samples of this tissue

Co-expressed genes (300):
ERF, JUND, NAB2, ARID5A, PHF1, LRCH4, TAMALIN, UBALD1, SLC22A17, ADAMTS10, KDM6B, PTMS, DMPK, RFX1, PER1, RTL5, MIDN, SEMA6C, SSBP4, HDAC5, SPSB3, TBKBP1, CLASRP, INAFM1, MAP2K7,
SRF, RAB11B, CRTC1, RNF44, PTOV1, SMARCD3, DLG4, FIZ1, ATN1, FAM193B, YJU2B, AGER, PPP1R12C, RING1, INTS15, SPPL2B, DTX3, PCED1A, TMEM259, MAP1LC3A, WHRN, NXF1, ULK1, SIX5, MYO15B,
HOXC10, TESK1, APBB3, ATXN7L2, FOXP4, SSBP3, SCARF2, SCX, B4GALNT4, EVL, HOXD4, USF2, MED25, AC009336.19, ZNF467, INPPL1, MIB2, HOXD9, SHC2, LAG3, MBD6, PRRT2, SCNN1D, PLEKHG2, MATCAP1,
NLGN2, RELB, MGRN1, ARHGAP33, SYNGAP1, LCAT, AKAP8L, PTP4A3, HIC1, IER5L, RFNG, USP20, TSPOAP1, DENND6B, PACS2, HEXD, CDK9, NPEPL1, SLC25A25, EBF4, FBRSL1, ZNF362, NRXN2, ZSCAN18, TRIM3,
TRABD2B, PCBP4, ATG4B, ZSCAN1, OXER1, ZBTB46, ADGRL1, IL11RA, PLEKHA4, PAX2, ANO8, PIP5K1C, MEF2D, GDNF, GIGYF1, HOXC6, DXO, NFKB2, VASN, FGF17, SELENOO, FBN3, DUSP8, PABPN1, LIMD2,
ZDHHC1, ZNF358, GLIS2, MAPK8IP1, BCL3, OTUD5, REC8, CIC, LTBP3, PCIF1, NCKAP5L, BRSK1, CSRNP1, RXRB, SH2B1, TTYH3, ST6GALNAC4P1, PKDCC, CROCC, NFATC4, SMO, ZNF821, SLC26A10P, IZUMO4, EVA1B,
ZNF579, NFKBID, GPR173, PCDHGC3, SAMD11, MXD4, GABBR1, PCGF2, DDAH2, DYRK1B, ARHGAP4, CSNK1G2, SF1, GLI1, NR2F1, EGFL8, LRRC4B, C20orf96, SNRNP70, ELFN1, LRRC75B, PALM, HOXC4, PIAS4, CLSTN3,
TCEA2, RHOT2, TSC2, MLLT1, CBARP, IKZF4, TSPYL2, SDR39U1, HOXC5, ZNF513, MAN2C1, TAF6L, AL513523.1, AL513523.2, NOP53, TRIR, BTBD2, PRSS50, KAT5, PIANP, NPAS4, FOSB, ARL8A, CDK10, BRAT1,
BICRA, TPGS1, NR4A1, CRTC2, RHPN1, BOC, NPR2, FAM156B, DMWD, CDK11B, SEMA3B, QTRT1, REXO1, CYTH2, ZFP36, GRIK5, UNK, IL3RA, FOXC2, TNS2, ZNF76, MEF2B, GTPBP6, CCDC154, ATAT1,
NFATC1, CNTFR, JUN, CENPT, AKAP17A, RCE1, SOBP, GDI1, FGD1, CCDC9, COL11A2, IQCN, ADAMTS13, NECTIN2, WASH7P, TMEM88, BAHCC1, CRIP2, UBXN6, WASH3P, PDLIM7, PPP1R15A, SPATA2L, EFEMP2, SIN3B,
ADAMTS7, DCAF15, HOXD10, UCKL1, GRAMD1A, NPIPB11, HMG20B, ZNF580, ZDHHC8, HDAC6, ABCA2, SMAD7, WDR13, FCGRT, RHBDL1, RABEP2, ACHE, PNPLA7, ARAF, PLEKHO2, RTL8C, FO538757.1, RP11-231C14.4, LENG8, MICAL1,
CHKB, UBXN11, AP2A2, PIM3, USP42, MEIS2, KLHL22, XAB2, GNG8, MAGED4B, BGLAP, RELA, CCS, WASH2P, ARC, HOXB5, TAF1C, AC255361.1, CDH24, PIGQ, MOB2, PLA2G4B, TOB2, CASKIN2, SYVN1
